Organism: Homo sapiens
Source: Harmonizome dataset PFOCR Pathway Figure Associations 2023
Set type: pathway

Genes (8):
BRCA2, RAD51, CYP2C18, BRCA1, ATM, EPHX2, FOXA1, NSDHL

Set: PMC3226194__F7
An integrated pathway model involving FOXA1 in breast cancer (Pathway Figure Optical Character Recognition, )
Study: PMC3226194
Link: https://pfocr.wikipathways.org/figures/PMC3226194__F7.html
